Organism: Homo sapiens
Source: DSigDB
Evidence: text mining of abstracts

Genes named with it (12):
- AKR1B1 (aldo-keto reductase family 1 member B): PMID 21959891, 22275727, 23643090, 23306639, 22150386, 22976277
- BRD2 (bromodomain containing 2): PMID 22205630, 21358595, 23567017, 22749989, 24157186, 22357324
- CYP2C8 (cytochrome P450 family 2 subfamily C member 8): PMID 22100434, 21123812, 23415678, 21514383, 21553654, 21553654
- DES (desmin): PMID 22569274, 21397691, 23606688, 20576549, 21458804, 22037295
- EREG (epiregulin): PMID 20393758, 24160181, 19696011, 19696011, 22198180, 24090614
- ESR1 (estrogen receptor 1): PMID 21397691, 24098659, 24548648, 22482773, 21621810, 23284716
- GCK (glucokinase): PMID 20564115, 24247716, 21795073, 24134358, 22094088, 23287482
- KRT7 (keratin 7): PMID 23166330, 23166330, 24469449, 24469449, 21245198, 21245198
- PGR (progesterone receptor): PMID 23291560, 22989549, 20172022, 23454116, 22198180, 21715713
- PRL (prolactin): PMID 21358595, 20960159, 24448715, 20459739, 22700773, 22934385
- SLC7A1 (solute carrier family 7 member 1): PMID 24315836, 21449913, 21056663, 21127073, 23747549, 24018880
- STIM1 (stromal interaction molecule 1): PMID 21270296, 21056902, 23096711, 21945734, 20147843

Compound: diethylstilbestrol
